Organism: Homo sapiens
Source: Harmonizome
Sets of proteins targeted by drugs by data aggregation

SST, GFAP, SLC6A3, SLC6A2, CYP2D6 (AMPHETAMINE SULFATE)
STING1 (STING AGONIST 2)
OXTR (L-368,228)
CA9, CA1 (SLC-0111)
GPR119 (COMPOUND 3A [PMID: 21444206])
RORC (RORC2 INVERSE AGONIST 66 [PMID: 30130103])
PIK3CD, PIK3CG, PIK3CB, PIK3CA, TP53 (DUVELISIB)
NOX5, NOX4, CYBB, NOX1 (COMPOUND 7C [PMID: 22041175])
HRH2, HRH1 (OXO-ARPROMIDINE)
HTR6 (EMD-386088)
PPARA (8S-HETE)
TACR1 (FOSAPREPITANT; A morpholine derivative that is the (1R)-1-[3,5-bis(trifluoromethyl)phenyl]ethyl ether of (3-{[(2R,3S)-3-(4-fluorophenyl)-2-hydroxymorpholin-4-yl]methyl}-5-oxo-4,5-dihydro-1H-1,2,4-triazol-1-yl)phosphonic acid. (Chemical Entities of Biological Interest Ontology, CHEBI_64321))
SCT, SCTR, VIPR2, VIPR1 (SECRETIN)
HR, HRH1 (HISTAMINE PHOSPHATE; A phosphate salt that is the diphosphate salt of histamine. (Chemical Entities of Biological Interest Ontology, CHEBI_51193))
TPP2 (EXAMPLE 8 [WO1999033801A1])
P2RX4 (BAY-1797)
GABRR2, GABRR3, GABRR1 ((±)-CIS-2-CAMP)
GGPS1 (BPH-715)
SSTR3 (MK-4256)
TNFRSF4 (AGONISTIC ANTI-OX40 MONOCLONAL ANTIBODY INCAGN01949)
G6PD, CYP2D6 (ACETAMINOPHEN / CODEINE)
CD9, FCGR2B, MYC (RECOMBINANT INTERLEUKIN-5)
MPL (ELTROMBOPAG CHOLINE)
DRD1 ((R)-SCH-23390)
GPR119 (1-STEAROYL-LYSOPHOSPHATIDYLCHOLINE)
NR1I2, NR1H4 (SUVANINE'S SODIUM SALT)
SMYD2 (BAY-598)
SPHK2, SPHK1 (COMPOUND 27D [PMID: 28231433])
PTGES (COMPOUND 44 [PMID: 19748780])
CELA1, ELANE (SIVELESTAT)

Collection: DGIdb Drug Targets 2026
